# Calcifediol

Organism: Homo sapiens
Source: DSigDB
Evidence: approved drug, ChEMBL activity

Targets (1):
- GMNN (geminin DNA replication inhibitor): Potency 10593.1 nM
